microRNA set: GPCPD1
Species: Homo sapiens
Database: miEAA, NPInter mature

microRNAs (62):
hsa-miR-3666, hsa-miR-4295, hsa-miR-130b-3p, hsa-miR-634, hsa-miR-545-3p, hsa-miR-29a-3p, hsa-miR-140-3p, hsa-miR-10b-3p, hsa-miR-522-3p, hsa-miR-139-3p, hsa-miR-1910-5p, hsa-miR-30c-1-3p, hsa-miR-2113, hsa-miR-300, hsa-miR-106a-3p, hsa-miR-326, hsa-miR-4500, hsa-miR-183-3p, hsa-miR-586, hsa-miR-493-3p, hsa-miR-148b-3p, hsa-miR-548s, hsa-miR-330-3p, hsa-miR-130a-3p, hsa-miR-224-3p,
hsa-miR-98-5p, hsa-miR-19a-3p, hsa-miR-802, hsa-miR-145-3p, hsa-miR-614, hsa-miR-216a-3p, hsa-miR-30e-3p, hsa-miR-301a-3p, hsa-miR-454-3p, hsa-miR-3065-3p, hsa-miR-3148, hsa-miR-29c-3p, hsa-miR-301b-3p, hsa-miR-769-3p, hsa-miR-4458, hsa-miR-33a-3p, hsa-miR-19b-1-5p, hsa-miR-1825, hsa-miR-30d-3p, hsa-miR-105-3p, hsa-miR-30a-3p, hsa-miR-148a-3p, hsa-miR-30b-3p, hsa-miR-196a-3p, hsa-miR-202-3p,
hsa-miR-29b-2-5p, hsa-miR-335-3p, hsa-miR-29b-1-5p, hsa-miR-370-3p, hsa-miR-599, hsa-miR-514a-3p, hsa-miR-143-3p, hsa-miR-152-3p, hsa-miR-6893-3p, hsa-miR-1286, hsa-miR-489-3p, hsa-miR-381-3p
